GO term: regulation of filamentous growth of a population of unicellular organisms in response to chemical stimulus
Species: Candida albicans SC5314
Database: Gene Ontology annotations
Description: Any process that modulates the frequency, rate or extent of filamentous growth of a population of unicellular organisms in response to chemical stimulus.
Identifier: GO:1900437
Parent terms: is a regulation of response to stimulus; is a regulation of filamentous growth of a population of unicellular organisms
Regulates: regulates filamentous growth of a population of unicellular organisms in response to chemical stimulus
Child terms with annotated genes: negative regulation of filamentous growth of a population of unicellular organisms in response to chemical stimulus (3); positive regulation of filamentous growth of a population of unicellular organisms in response to chemical stimulus (16)
Aspect: biological process
Evidence codes: IMP mutant phenotype

Genes annotated directly (1):
- TIP41 (Tip41p): acts upstream of or within, IMP PMID:26851402

Further genes annotated to more specific terms (19):
ACE2, CPH2, CYR1, EFG1, FLO8, GCN2, GPR1, HMS1, HOT1, MDS3, NDT80, NGS1, RAD53, RAS1, RIM101, SCH9, SIT4, STP2, TPK1
